Organism: Homo sapiens
Source: Alliance of Genome Resources disease annotations
Evidence codes: IAGP association of genotype and phenotype; IEA electronic annotation; IEP expression pattern; IMP mutant phenotype

Associated genes (12):
- STAT3 (signal transducer and activator of transcription 3): implicated via orthology, IEA based on Stat3 (Rno)
- URAHP (urate (hydroxyiso-) hydrolase, pseudogene): implicated via orthology, IEA based on Urah (Mmu)
- HAVCR1 (hepatitis A virus cellular receptor 1): marker, IEP PMID:23673972
- APOE (apolipoprotein E): implicated, IAGP PMID:15713714
- XDH (xanthine dehydrogenase): implicated via orthology, IEA based on Xdh (Rno) | implicated, IMP PMID:22436129
- SLC22A2 (solute carrier family 22 member 2): marker via orthology, IEA based on Slc22a2 (Rno)
- SLC2A9 (solute carrier family 2 member 9): implicated via orthology, IEA based on Slc2a9 (Mmu)
- JAK2 (Janus kinase 2): implicated via orthology, IEA based on Jak2 (Rno)
- ABCG2 (ATP binding cassette subfamily G member 2 (JR blood group)): implicated via orthology, IEA based on Abcg2 (Mmu)
- INS (insulin): marker, IEP PMID:19033255
- UOX (urate oxidase (pseudogene)): implicated via orthology, IEA based on Uox (Mmu)
- LCN2 (lipocalin 2): marker, IEP PMID:23673972

Further genes annotated to more specific terms (7):
APOA4, HNF1B, HPRT1, MUC1, REN, SEC61A1, UMOD

Disease: hyperuricemia
An acquired metabolic disease that has material basis in an abnormally high level of uric acid in the blood.
Identifier: DOID:1920
Synonyms: blood urate raized; uricacidemia
Parent terms: is a acquired metabolic disease; is a Pathologic Processes
Child terms with annotated genes: autosomal dominant tubulointerstitial kidney disease (6); HRPT-related hyperuricemia (1)
